Influenza A virus (A/Albany/12/1951(H1N1)): curated Gene Ontology annotations
Source: UniProt-GOA
Evidence codes: ISS sequence or structural similarity

host cell cytoplasm (cellular component, GO:0030430)
- PA (Protein PA-X): located in, ISS

host cell nucleus (cellular component, GO:0042025)
- PA: located in, ISS

symbiont-mediated suppression of host cytoplasmic pattern recognition receptor signaling pathway via inhibition of MAVS activity (biological process, GO:0039545)
- PB1 (Protein PB1-F2): involved in, ISS
